regulation of sister chromatid segregation
Danio rerio, Gene Ontology annotations

Any process that modulates the frequency, rate or extent of sister chromatid segregation.

Identifier: GO:0033045
Parent terms: is a regulation of chromosome organization; is a regulation of chromosome segregation
Regulates: regulates sister chromatid segregation
Child terms with annotated genes: negative regulation of sister chromatid segregation (11); regulation of mitotic sister chromatid segregation (15); metaphase/anaphase transition of cell cycle (2); regulation of metaphase/anaphase transition of cell cycle (18)
Aspect: biological process
Evidence codes: IBA biological aspect of ancestor

Genes annotated directly (1):
- rmi2 (RecQ mediated genome instability 2): involved in, IBA

Further genes annotated to more specific terms (22):
- anapc1 (anaphase promoting complex subunit 1)
- anapc15 (anaphase promoting complex subunit 15)
- anapc2 (anaphase promoting complex subunit 2)
- anapc4 (anaphase promoting complex subunit 4)
- anapc5 (anaphase promoting complex subunit 5)
- anapc7 (anaphase promoting complex subunit 7)
- aurkb (aurora kinase B)
- bub1 (BUB1 mitotic checkpoint serine/threonine kinase)
- bub1ba (BUB1 mitotic checkpoint serine/threonine kinase Ba)
- bub1bb (BUB1 mitotic checkpoint serine/threonine kinase Bb)
- cenpe (centromere protein E)
- fbxo5 (F-box protein 5)
- kat2b (lysine acetyltransferase 2B)
- kntc1 (kinetochore associated 1)
- mastl (microtubule associated serine/threonine kinase-like)
- ndc80 (NDC80 kinetochore complex component)
- spdl1 (spindle apparatus coiled-coil protein 1)
- tex14 (testis expressed 14, intercellular bridge forming factor)
- ttk (ttk protein kinase)
- znf207a (zinc finger protein 207, a)
- znf207b (zinc finger protein 207, b)
- zwilch (zwilch kinetochore protein)
